Disease: metachromatic leukodystrophy
Species: Rattus norvegicus
Database: Alliance of Genome Resources disease annotations
Description: A sphingolipidosis characterized by the accumulation of sulfatides in cells, especially the myelin producing cells of the nervous system.
Identifier: DOID:10581
Synonyms: ARSA deficiency; arylsulfatase A deficiency; Arylsulfatase A Deficiency Disease; Cerebral sclerosis, Diffuse, Metachromatic Form; cerebroside sulfatase deficiency; Cerebroside Sulphatase Deficiency Disease
Parent terms: is a sphingolipidosis; is a Sulfatidosis; is a Hereditary Central Nervous System Demyelinating Diseases
Child terms with annotated genes: combined saposin deficiency (2)
Evidence codes: IEA electronic annotation

Associated genes (3):
- Psap (prosaposin): implicated via orthology, IEA based on PSAP (Hsa), Psap (Mmu)
- Arsa (arylsulfatase A): implicated via orthology, IEA based on ARSA (Hsa), Arsa (Mmu)
- Mal (mal, T-cell differentiation protein): implicated via orthology, IEA based on MAL (Hsa)

Further genes annotated to more specific terms (1):
Psapl1
